# hsa-miR-370

Organism: Homo sapiens
Source: miRecords validated targets

Validated targets (1):
- MAP3K8 (mitogen-activated protein kinase kinase kinase 8): PMID 17621267
